Organism: Homo sapiens
Source: Harmonizome dataset DisGeNET Gene-Disease Associations
Set type: disease
Association: gene-disease associations curated from genetic association studies
Measurement: genetic association by data aggregation from genome-wide association and other genetic association studies

Genes (18):
- CXCL8 (C-X-C motif chemokine ligand 8)
- HFE (homeostatic iron regulator)
- HLA-DQA1 (major histocompatibility complex, class II, DQ alpha 1)
- HLA-DRB1 (major histocompatibility complex, class II, DR beta 1)
- HSPD1 (heat shock protein family D (Hsp60) member 1)
- IFNA1 (interferon alpha 1)
- IFNA13 (interferon alpha 13)
- IFNA2 (interferon alpha 2)
- IFNB1 (interferon beta 1)
- IFNG (interferon gamma)
- IL10 (interleukin 10)
- IL1B (interleukin 1 beta)
- IL1RN (interleukin 1 receptor antagonist)
- IL2 (interleukin 2)
- IL4 (interleukin 4)
- RBM45 (RNA binding motif protein 45)
- SOD1 (superoxide dismutase 1)
- TNF (tumor necrosis factor)

Gene set: Chronic Active Hepatitis C
Link: https://www.disgenet.org/browser/0/1/0/C3872662
